Organism: Homo sapiens
Source: DisGeNET, all sources
Class: Finding

Score 0.3 or more (3):
ZNF292, ZMIZ1, TET3

Score 0.1 to 0.3 (46):
ACAN AR BCKDHA BCKDHB CAMK2A CAMK2B COL1A1 COL2A1 CTNS CYP21A2 DBT SLC26A3 ELANE FGFR2 GNS HGD KCNH1 KCNJ2 LRP5 MGP MT-TC MT-CO1 MT-CO2 MT-CO3 MT-CYB
MT-ND1 MT-ND5 MT-ND6 MT-TF MT-TK MT-TL1 MT-TQ MT-TS1 MT-TS2 MT-TV MT-TW PDGFRB ENPP1 PSMB8 SGSH PIGL UPF3B PGAP3 DIS3L2 HGSNAT EBF3

Disease: Growth abnormality
UMLS: C0262361
